# Nevus sebaceous

Organism: Homo sapiens
Source: Enrichr library DisGeNET
Set type: genes associated with a disease
Resource: https://www.disgenet.org

Genes (11):
- SHH (sonic hedgehog signaling molecule)
- TPSG1 (tryptase gamma 1)
- GLI1 (GLI family zinc finger 1)
- HMGB1 (high mobility group box 1)
- HRAS (HRas proto-oncogene, GTPase)
- FGFR3 (fibroblast growth factor receptor 3)
- BRAF (B-Raf proto-oncogene, serine/threonine kinase)
- TP63 (tumor protein p63)
- KRAS (KRas proto-oncogene, GTPase)
- TNF (tumor necrosis factor)
- NRAS (NRAS proto-oncogene, GTPase)
